Organism: Homo sapiens
Source: ChEA3 tissue library, innate immunity
Content: genes co-expressed with the factor in samples of this tissue

Co-expressed genes (300):
ANKMY1, FKBP6, UGT1A1, ESRP2, DNAH1, RP11-1072C15.1, PLA2G2F, GOLGA2P11, CXorf65, AHI1, CD55, VTI1A, WDR55, ITPRIP, RRN3P2, DFFBP1, TNFSF14, MCTP2, FGD5P1, DEPDC5, HOPX, FETUB, PTK2B, ATG2A, AC005488.11,
SHC4, IGLVIVOR22-2, LINC02898, TDRD12, TRIM53BP, RP11-613C6.4, KIAA2012, SERTAD2, NUCLEOLINP1, KCNE2, CTB-134H23.3, FASLG, ADAD1, AC131097.4, SH2D1A, DNM1P34, ADH4, RPS3AP3, AC016292.3, RBM48, SPINK4, EEF1A1P41, LURAP1, RP11-751L19.1, FXNP2,
RP5-837I24.1, KRTAP10-4, RP11-293G6__B.8, ARL4AP1, RP11-182J1.11, RP11-613F22.7, CTD-2576D5.3, CKBP1, RP11-445O16.2, EIF4A1P12, AC016908.1, RP11-204M4.1, KRTAP10-7, CTD-2285G11.1, TRAJ35, RP4-552O12.1, TRAJ7, TRAJ6, TRAJ9, TRAJ34, RP11-77H9.1, TRAJ8, RP1-281H8.3, TRAJ1, TRAJ5,
TMA16P2, RP11-390F4.2, FDPSP5, RP11-227D13.2, RP11-715I4.1, TRAJ18, LYARP1, RP13-150K15.1, SPATA1, BMPR1AP1, TUBA4A, SLC25A14P1, SHMT1P1, CCL28, CALM1P1, CSTL1, PDXDC2P, CCDC163, PLEKHM1P1, RP11-656G20.1, AL135791.1, RNF2P1, STYK1, IRAG2, AC073415.2,
RPL12P27, AP005901.1, CACNA1F, PLCXD1, ITGAL, TRBV2, TG, CEP57L1, CASP2, WHAMMP3, RP4-800G7.1, ZNF800, POLR1HASP, FAM204BP, LSM12P1, AC090453.1, GS1-124K5.12, TXNDC8, LETM2, PSMA8, DLEU1, NIFKP4, ABCG5, IKZF3, ZNF430,
ERCC1, SLC16A12, RP11-252A24.2, HMBOX1, SLC60A2, XCL2, ARL17B, RP11-316K19.3, CYP27C1, TRMT10B, IL16, MDM4, ZNF490, RP11-15B17.2, RNF41, TGIF2P1, HORMAD2, COG7, ANKRD44, PSD4, ACTR3C, IL2RG, ZNF969P, OR7D2, INO80C,
TMEM40, RINL, WBP11P1, DNHD1, RP11-244H3.4, PRKCB, METTL22, ACAP1, TRGJ1, TRGJ2, CASP9, ZNF681, FBXO24, PCDHGA8, EGR2, VAMP1, MEF2D, RP13-93L13.2, EIF4A1P11, PTPRB, CXCR3, AF111168.1, H2BC27P, CBX3P2, C4BPB,
RP11-540B6.2, GIPR, ITM2A, MTRF1, CICP27, SLC14A2, LRRC10, CTD-2349B8.1, FDPSP4, JMJD1C, POLA2, ZNF335, CTC-281F24.3, SLC7A5P1, POTEH, RP11-526D8.11, AC073464.11, MAU2, PATE4, KRT18P57, EEF1B2P3, DOCK8-AS1, CCDC88C, CTB-167G5.6, TRAJ12,
ABRAXAS1, CCDC83, FDPSP1, AL023806.1, C6orf141, AC016753.1, DMKN, RAB11FIP1P1, AC005176.2, PDE6A, GLB1L3, RP11-342M1.7, RAD51D, ARHGAP15, RDH16, CD8A, PRSS8, RPL23AP64, GALR1, RAC2, RASAL3, MRRF, MIDEAS, TRAV4, PCDHGB8P,
REPS1, SEPTIN14, PZP, YWHAQP5, SOX7, AC093642.5, SPDYE1, INPP5D, TACR2, FAM53C, RP11-616L12.4, RNF4, BEAN1, EZH1, AP4S1, ARNT, DET1, ADAM3A, EGR1, TDP1, CCDC125, ZNF839, PTBP1, RP11-504P24.3, TMEM39B,
FYB2, LINC03042, SLC67A2, TNFSF15, DGKA, SPDYE2B, RP11-320L11.2, CSTF2, CATIP, GTF2IP13, RP11-23E10.4, STAG3L3, CAPS, HNRNPA1P60, KHDC1, KCNK3, RP5-1022E24.6, FCHSD1, ABCA12, TES, CEACAM22P, RP11-551L14.4, ZNF611, MNT, RP5-1000K24.2,
DMAC2, RP11-392A14.9, ADCY4, SLFN12L, THAP6, MUTYH, TMEM209, MIS18BP1, KIR3DX1, CLEC16A, GNAI2P1, CARD8, IQANK1, RP11-644F5.10, RDH13, SIRT5, LL0XNC01-131B10.2, PTH2R, INPP5B, FBXO46, AC007326.1, TEX13C, C2orf81, FBXO48, RP11-286N22.8

Transcription factor: ARID3B (AT-rich interaction domain 3B)
